Set: regulation of cellular macromolecule biosynthetic process (GO:2000112)
Species: Drosophila melanogaster
Database: FlyEnrichr library GO Biological Process 2018
Set type: genes annotated to a Gene Ontology biological process

Genes (140):
bsh, idc, Parp1, lola, CG10947, abd-A, Rga, Mondo, Sox14, cic, CG4707, dl, D19B, sud1, HmgD, CG17806, jub, mtTFB1, Kdm3, pan, CG1792, CG32152, CG17328, CG8319, ZIPIC,
Art6, Brca2, woc, CG30431, okr, kibra, sima, Art2, ken, CG11906, chm, CG17359, CG14667, bab2, Art4, Acf, Sox15, cwo, CG11902, CG2889, Art9, CG15073, Sirt1, CG31627, eg,
Ada2b, bcd, bi, Mlf, Mgtor, peng, Ctr9, pita, Kr-h1, salm, Cf2, lilli, Sox21b, Dr, CG2202, Art1, glo, Awh, unpg, CG4854, tx, ham, Cph, nonA-l, ct,
sc, brat, bab1, Su(var)205, Su(z)12, CG5815, ranshi, hay, CG10274, tgo, D, CG12219, Hand, Mnt, prd, Hr4, CG13204, CG4282, Topors, Sox21a, pdm2, CG31441, salr, Hinfp, CG17801,
ab, cg, ash1, CG10147, chn, Art8, hng3, dve, not, mute, eIF4G1, M1BP, Art7, Nnk, Dsp1, CG6813, eIF2A, BigH1, Myc, EndoU, ftz-f1, Nipped-A, CG4820, ci, ac,
SoxN, CG10959, CG18476, Zaf1, Nipped-B, Nap1, Pc, CG12942, Art3, Sgf11, Rfx, Oli, CG17803, nom, D19A
